# GDP biosynthetic process

Organism: Aspergillus nidulans FGSC A4
Source: Gene Ontology annotations
Aspect: biological process
Evidence codes: IBA biological aspect of ancestor; IEA electronic annotation

The chemical reactions and pathways resulting in the formation of GDP, guanosine 5'-diphosphate.

Genes annotated directly (1):
- ANIA_10188 (guanylate kinase): involved in, IBA; IEA

Identifier: GO:0046711
Synonyms: GDP anabolism; GDP biosynthesis; GDP formation; GDP synthesis
Parent terms: is a purine ribonucleotide biosynthetic process; is a purine ribonucleoside diphosphate biosynthetic process; is a GDP metabolic process
